endocytic recycling
Arabidopsis thaliana, Gene Ontology annotations

The directed movement of membrane-bounded vesicles from endosomes back to the plasma membrane, a trafficking pathway that promotes the recycling of internalized transmembrane proteins.

Identifier: GO:0032456
Synonyms: retrograde transport, endosome to plasma membrane
Parent terms: is a endosomal transport; is a vesicle-mediated transport to the plasma membrane
Child terms with annotated genes: endosome to plasma membrane protein transport (4)
Aspect: biological process
Evidence codes: IBA biological aspect of ancestor; IDA direct assay; IEA electronic annotation; IMP mutant phenotype; ISS sequence or structural similarity

Genes annotated directly (6):
- AT1G50730 (uncharacterized protein): involved in, IEA
- AT2G27900 (coiled-coil protein): involved in, IEA
- AT4G02030 (Vps51/Vps67 family (components of vesicular transport) protein): involved in, ISS; IBA
- EHD1 (EPS15 homology domain 1): acts upstream of or within, IMP PMID:23342166
- RABA4B (RAB GTPase homolog A4B): acts upstream of or within, IDA PMID:20181757
- SYTA (synaptotagmin A): acts upstream of or within, IMP PMID:20133785

Genes annotated directly: involved in, IBA (4):
AT1G55830, AT1G71300, POK, VPS54

Further genes annotated to more specific terms (4):
- VPS35C (VPS35 homolog C)
- VPS35A (vacuolar protein sorting-associated 35A-like protein)
- AT1G15130 (Endosomal targeting BRO1-like domain-containing protein)
- VPS35B (VPS35 homolog B)
